X-linked nonsyndromic hearing loss
Homo sapiens, GenCC gene-disease validity submissions

Identifier: MONDO:0019586

Genes (3):
- COL4A6 (collagen type IV alpha 6 chain): supportive (x-linked, Orphanet) PMID:23714752
- SMPX (small muscle protein X-linked): supportive (x-linked, Orphanet) PMID:20301607 PMID:24148127
- PRPS1 (phosphoribosyl pyrophosphate synthetase 1): supportive (x-linked, Orphanet) PMID:20301607 PMID:24148127
